Organism: Mus musculus
Source: miEAA, GO Annotations indirect mature

microRNAs (189):
mmu-miR-203-3p, mmu-miR-467g, mmu-miR-223-3p, mmu-miR-467f, mmu-miR-130b-3p, mmu-miR-136-5p, mmu-let-7b-5p, mmu-miR-1306-5p, mmu-miR-204-5p, mmu-miR-150-5p, mmu-miR-664-3p, mmu-miR-3064-5p, mmu-miR-1897-5p, mmu-miR-329-3p, mmu-miR-543-3p, mmu-miR-742-3p, mmu-miR-126a-5p, mmu-miR-377-3p, mmu-miR-129-1-3p, mmu-miR-98-5p, mmu-let-7g-5p, mmu-miR-10a-5p, mmu-miR-764-5p, mmu-miR-410-3p, mmu-miR-344e-3p,
mmu-miR-1264-3p, mmu-miR-466p-5p, mmu-miR-7b-5p, mmu-miR-466l-5p, mmu-miR-135b-5p, mmu-miR-677-5p, mmu-miR-8103, mmu-miR-34b-5p, mmu-miR-544-5p, mmu-miR-3098-5p, mmu-miR-431-5p, mmu-miR-101b-3p, mmu-miR-692, mmu-miR-466b-3p, mmu-miR-425-5p, mmu-miR-7a-2-3p, mmu-miR-466f-3p, mmu-miR-3074-5p, mmu-miR-669b-5p, mmu-miR-149-5p, mmu-miR-298-5p, mmu-miR-301b-3p, mmu-miR-124-3p, mmu-let-7c-5p, mmu-miR-3083-5p,
mmu-miR-541-5p, mmu-miR-7a-1-3p, mmu-miR-3085-3p, mmu-miR-669m-3p, mmu-miR-5110, mmu-miR-466d-3p, mmu-miR-340-5p, mmu-miR-195a-5p, mmu-miR-429-3p, mmu-miR-129-5p, mmu-miR-804, mmu-miR-297a-5p, mmu-miR-691, mmu-miR-3065-5p, mmu-miR-466q, mmu-miR-741-3p, mmu-miR-1195, mmu-miR-466k, mmu-miR-669f-5p, mmu-miR-5127, mmu-miR-466n-3p, mmu-miR-34a-5p, mmu-miR-5104, mmu-miR-5125, mmu-miR-344d-3p,
mmu-miR-30e-5p, mmu-miR-335-3p, mmu-miR-105, mmu-miR-1199-5p, mmu-miR-5121, mmu-miR-5101, mmu-miR-669k-3p, mmu-miR-3097-5p, mmu-miR-3473a, mmu-let-7a-5p, mmu-miR-669l-5p, mmu-miR-3086-3p, mmu-miR-29b-2-5p, mmu-let-7i-5p, mmu-miR-135a-5p, mmu-miR-194-5p, mmu-miR-675-3p, mmu-miR-1896, mmu-miR-875-3p, mmu-miR-3112-5p, mmu-miR-384-3p, mmu-miR-669p-5p, mmu-miR-686, mmu-miR-466e-3p, mmu-miR-882,
mmu-miR-297c-5p, mmu-let-7d-5p, mmu-miR-19b-3p, mmu-miR-33-5p, mmu-miR-15a-5p, mmu-miR-374b-5p, mmu-miR-511-3p, mmu-miR-687, mmu-miR-181a-5p, mmu-miR-3094-5p, mmu-miR-466d-5p, mmu-miR-669e-5p, mmu-miR-1971, mmu-miR-10b-5p, mmu-miR-449a-5p, mmu-miR-1904, mmu-miR-3110-5p, mmu-miR-3057-5p, mmu-miR-466i-5p, mmu-miR-669h-3p, mmu-miR-1981-5p, mmu-miR-883b-5p, mmu-miR-1187, mmu-miR-503-5p, mmu-miR-16-5p,
mmu-miR-3078-5p, mmu-miR-324-3p, mmu-miR-5128, mmu-miR-26a-5p, mmu-miR-205-5p, mmu-miR-181c-5p, mmu-miR-9-5p, mmu-miR-3105-3p, mmu-miR-466i-3p, mmu-miR-2136, mmu-miR-129-2-3p, mmu-miR-466c-3p, mmu-miR-210-3p, mmu-miR-188-5p, mmu-miR-3473b, mmu-miR-27a-3p, mmu-miR-153-3p, mmu-miR-369-3p, mmu-miR-497a-5p, mmu-miR-1961, mmu-miR-122-5p, mmu-miR-297b-3p, mmu-miR-669a-5p, mmu-miR-17-5p, mmu-miR-3098-3p,
mmu-miR-376b-3p, mmu-miR-362-5p, mmu-miR-712-5p, mmu-miR-451a, mmu-miR-665-3p, mmu-miR-3089-5p, mmu-miR-1192, mmu-miR-1942, mmu-miR-592-5p, mmu-miR-1943-5p, mmu-miR-694, mmu-miR-3473c, mmu-let-7e-5p, mmu-miR-706, mmu-miR-495-3p, mmu-miR-669c-3p, mmu-miR-218-5p, mmu-miR-297b-5p, mmu-miR-181b-5p, mmu-miR-362-3p, mmu-miR-466a-5p, mmu-miR-466a-3p, mmu-miR-466p-3p, mmu-miR-181d-5p, mmu-miR-3071-5p,
mmu-miR-466n-5p, mmu-miR-1198-5p, mmu-miR-185-5p, mmu-miR-876-5p, mmu-miR-1933-3p, mmu-miR-339-5p, mmu-miR-466e-5p, mmu-miR-3967, mmu-let-7f-5p, mmu-miR-758-3p, mmu-miR-24-3p, mmu-miR-3074-2-3p, mmu-miR-190a-5p, mmu-miR-669f-3p

microRNA set: intracellular calcium ion homeostasis (GO:0006874)
